Organism: Homo sapiens
Source: KEA3, The Kinase Library library
Content: substrates predicted from peptide-array kinase motifs

Predicted substrates (680):
ACD ACVR2A ADCY6 ADD1 ADD2 ADRB1 AEBP2 AFAP1 AFDN AGAP1 AGGF1 AHDC1 AHNAK AJUBA AKAP11 AKAP13 ALPK3 AMPH ANAPC1 ANKLE2 ANKRD11 ANKRD13D ANKRD34A ANKRD34B ANKRD54
ANO2 APBA1 ARFGEF1 ARHGAP17 ARHGAP22 ARHGAP29 ARHGAP30 ARHGAP39 ARHGAP4 ARHGEF1 ARHGEF17 ARHGEF2 ARHGEF26 ARHGEF40 ARHGEF5 ARID1A ARID3A ARID5A ARL6IP6 ARRDC1 ARVCF ASPHD1 ATAD2 ATF2 ATG2A
ATXN2 ATXN2L AUTS2 BAG3 BAHCC1 BBC3 BCL11A BCL2 BCL2L11 BCL2L12 BCL7C BCL9 BCL9L BCLAF1 BCOR BEND5 BEST3 BIN2 BIVM-ERCC5 BLTP3B BRME1 BRSK1 BSN BTBD1 BTBD10
CACNA1H CACTIN CADPS CAMSAP3 CAPN3 CAPRIN2 CARMIL1 CARMIL2 CASKIN1 CAVIN3 CBARP CC2D1A CCDC137 CCDC61 CCDC74A CCDC74B CCDC86 CCDC88B CCDC88C CCDC9 CCDC97 CD2BP2 CDAN1 CDC25C CDC42BPB
CDCA3 CDHR5 CDK13 CDT1 CEBPB CEBPE CENPB CENPT CENPV CEP170B CEP89 CEPT1 CHAMP1 CHD1 CIC CIT CLASP1 CNKSR1 CNOT10 CNOT12 CNTLN COBL COL12A1 COL14A1 COL1A1
COL4A2 COL7A1 COL9A2 CORO2A CPAP CPEB4 CPNE5 CRACDL CREBBP CROCC CRY2 CSTF2T CTAG2 CTR9 CTTNBP2NL CTU1 DAB2IP DACT3 DAGLA DAZAP1 DBN1 DCAF10 DCAF12 DDX11 DDX49
DDX54 DEAF1 DLG1 DMAC1 DMAP1 DMD DMWD DNAJC30 DNLZ DNM1 DNM3 DOCK8 DOK2 DRD4 DTNA DTX1 DUS3L DUSP28 DUSP8 DYNC1LI1 DYNC1LI2 DYRK2 E2F4 EDRF1 EEF2K
EGLN1 EIF2AK4 EMILIN1 EML3 EN1 ENDOV EP400 EPPK1 EPS8 EPS8L3 ERBB2 ERCC5 ERF ESRRG ESYT3 EXPH5 FAM110D FAM117A FAM53B FARP1 FAT2 FBRSL1 FBXO46 FCHSD2 FHDC1
FHIP1B FKBP15 FLNA FLVCR1 FMN2 FNBP1 FOSL2 FOXC2 FOXK1 FOXK2 FOXL2 FOXN3 FOXO3 FOXO4 FOXQ1 FZD6 GAREM2 GAS2L1 GGA3 GIGYF1 GIT2 GMIP GORASP1 GPRIN1 GRIP2
GTPBP1 H1-4 HAUS5 HCN2 HDAC5 HDAC6 HDLBP HECW1 HEPACAM HEXIM2 HJURP HSF1 HSF4 HSPA12B HTRA2 HUWE1 HVCN1 IFI16 IFT88 IGSF1 IKZF4 IL17RC IL2RB IL4R INO80B
INPP5D INPP5E INPPL1 INSIG1 IPMK IQCE IRAK1 IRS1 IRS2 IRX5 ISL1 ISL2 ITCH ITPKB JUN JUND KANK1 KANK2 KANK3 KANSL1 KANSL3 KAT6A KAT7 KCNQ3 KCTD2
KDM5A KDM6B KIAA1217 KIF13B KIF15 KIF1C KIF26A KIFC3 KLF16 KLHDC4 KLHDC7B KLHL9 KLRG2 KMT2A KMT2B KMT2C KMT2D LARP1 LARP4B LCP2 LIG3 LIMCH1 LIMK2 LMNB1 LMNB2
LRP6 LSM11 LSR LTBP4 LYL1 MADD MAGI3 MAML1 MAP2 MAP2K1 MAP2K4 MAP3K11 MAP3K21 MAP7 MAP7D1 MAP7D2 MAP7D3 MAPKBP1 MAPT MARCKS MARCKSL1 MARK1 MARVELD2 MAST2 MAST3
MAVS MAZ MCC MCM9 MCRS1 MDC1 MED12L MED13 MED14 MED9 MEF2D MEX3A MEX3D MGA MGRN1 MICALL1 MICALL2 MISP MLLT6 MMP1 MN1 MON1B MPG MPLKIP MPND
MRTFA MSL1 MSL3 MSL3B MTCL1 MTCL2 MTUS2 MTX1 MYBBP1A MYCBP2 MYCN MYO16 MYO19 MYO3B MYO9A MYRF NAA30 NACA NACC1 NCF1 NCKAP5L NCOR1 NECAB2 NFATC1 NFATC2IP
NFATC4 NFE2L2 NFIX NHERF4 NHSL3 NKX2-4 NOP9 NOS3 NOTCH3 NPDC1 NPRL3 NR2F1 NRBP2 NSD1 NUAK1 NUMA1 NUMBL NUP188 ORC1 OSBPL5 P2RY2 PACS2 PACSIN3 PAK4 PAK6
PALLD PALM3 PARD3 PARVB PCF11 PCNX3 PDXDC1 PDZD2 PER1 PERM1 PHF10 PHF2 PHIP PHLDB1 PHLPP1 PI4K2A PIEZO1 PIKFYVE PIM2 PKD2 PKN3 PLD2 PLEKHA4 PLEKHA6 PLEKHG3
PLEKHG5 PLEKHH1 PLPP6 PML PNPLA2 PODXL POLA1 POLR3D PPARGC1B PPFIA1 PPFIA3 PPFIA4 PPP1R10 PPP1R13L PPP1R3D PPP1R3F PPP2R3A PPP4R2 PPP4R3A PPP6R1 PRAG1 PRCC PRKAG2 PROSER1 PROSER3
PRPF6 PRR36 PRRC2A PRUNE2 PRX PSD4 PTDSS2 PTPN23 PTTG1 PTTG2 PWWP3A RABEPK RAD9A RAI1 RALGAPB RALGPS2 RANBP10 RAPGEF6 RAPH1 RASIP1 RASSF6 RAVER1 RB1 RBBP8 RBBP8NL
RBL1 RBL2 RBM17 RBM33 RECQL5 RELB RELL1 RENBP REPIN1 RERE REXO4 RGL2 RGL3 RIF1 RILP RIN1 RIPOR1 RITA1 RNF216 RPL18 RPUSD1 RRP1 RSBN1L RSL1D1 SAC3D1
SACK1A SACK1G SACK1H SAMD1 SAMD11 SAMD14 SAPCD2 SCARF2 SCRIB SELENON SEMA4C SETD1A SETD1B SF3B1 SFPQ SGPP1 SH3PXD2B SHANK3 SHOX2 SHROOM3 SIAH2 SIPA1 SIPA1L1 SIPA1L3 SIRT6
SIT1 SLAIN2 SLBP SLC12A9 SLC2A4RG SLC2A6 SLC4A2 SMARCAD1 SMARCC2 SMTN SNAI1 SNAPC4 SNTB1 SNTB2 SNW1 SNX20 SOS1 SOWAHB SOX15 SOX18 SOX5 SP3 SPEG SPEN SPHK2
SPNS2 SRCAP SRCIN1 SRP72 SRRM1 SRRM2 SRSF1 SSBP3 SSBP4 SSH3 STRN4 SUPT5H SYDE1 SYN1 SYNPO2L SYT13 SYTL5 SZT2 TACC2 TADA2B TAF4 TANC1 TANC2 TBC1D10B TBC1D17
TBKBP1 TBX2 TCF3 TFPT TH TIGD5 TJP1 TJP2 TLCD2 TLE1 TLE3 TLE4 TLNRD1 TMC8 TMEM108 TMEM209 TMEM94 TMIGD2 TNK2 TNRC18 TNS1 TNS2 TNS4 TONSL TP53BP1
TPR TPST2 TPX2 TRIM11 TRIM24 TRIM47 TRIOBP TRIP10 TRIP6 TSC22D4 TSSC4 TTBK1 TTC31 TTC9 TTN TUSC1 TWIST1 TXNRD3 UBA6 UBAP2L UBR4 UBR5 UHRF1 ULK1 USP11
USP15 USP19 USP20 USP24 USP42 VASH1 VIRMA VPS37D WAC WASF1 WASL WDFY4 WEE1 WIPF3 WIZ WNK1 WNK3 WTIP XPO6 XRCC1 YAP1 YBX3 YIPF1 YTHDC2 ZBTB16
ZC3H12D ZC3H13 ZC3H18 ZDHHC18 ZEB1 ZFHX3 ZFPL1 ZFPM1 ZMYM2 ZMYM3 ZNF106 ZNF219 ZNF276 ZNF318 ZNF335 ZNF385A ZNF444 ZNF532 ZNF592 ZNF608 ZNF628 ZNF668 ZNF687 ZNF696 ZNF768
ZSCAN5A ZSWIM8 ZXDA ZXDB ZXDC

Kinase: P38G
